Organism: Homo sapiens
Source: Enrichr library GO Biological Process 2026
Set type: genes annotated to a Gene Ontology biological process
Resource: http://www.geneontology.org/

Genes (17):
- TIMM29 (translocase of inner mitochondrial membrane 29)
- TIMM10 (translocase of inner mitochondrial membrane 10)
- MAIP1 (matrix AAA peptidase interacting protein 1)
- OXA1L (OXA1L mitochondrial inner membrane insertase)
- AGK (acylglycerol kinase)
- TMEM126A (transmembrane protein 126A)
- TIMM13 (translocase of inner mitochondrial membrane 13)
- NDUFA13 (NADH:ubiquinone oxidoreductase subunit A13)
- COX18 (cytochrome c oxidase assembly factor COX18)
- TIMM8B (translocase of inner mitochondrial membrane 8 homolog B)
- TIMM9 (translocase of inner mitochondrial membrane 9)
- TIMM10B (translocase of inner mitochondrial membrane 10B)
- ROMO1 (reactive oxygen species modulator 1)
- TIMM8A (translocase of inner mitochondrial membrane 8A)
- TIMM22 (translocase of inner mitochondrial membrane 22)
- BCS1L (BCS1 ubiquinol-cytochrome c reductase complex chaperone)
- TOMM70 (translocase of outer mitochondrial membrane 70)

Set: Protein Insertion Into Mitochondrial Inner Membrane (GO:0045039)
